# septum digestion after cytokinesis

Organism: Candida albicans SC5314
Source: Gene Ontology annotations
Aspect: biological process
Evidence codes: IEA electronic annotation; IMP mutant phenotype

The process of physically separating the septal cell wall material by enzymatic digestion, that occurs after daughter cells are separated by cytokinesis.

Genes annotated directly (22):
- ABG1 (Abg1p): acts upstream of or within, IMP PMID:15947201
- BEM1 (phosphatidylinositol-3-phosphate-binding protein): acts upstream of or within, IMP PMID:12366849
- BNI1 (formin): acts upstream of or within, IMP PMID:16215178
- BNR1 (Bnr1p): acts upstream of or within, IMP PMID:16215178
- CAALFM_C103470CA (putative serine/threonine protein kinase): acts upstream of or within, IEA
- CAS4 (Cas4p): acts upstream of or within, IMP PMID:18843050
- CBK1 (serine/threonine protein kinase): acts upstream of or within, IMP PMID:18843050
- CDC12 (septin): acts upstream of or within, IMP PMID:22886998
- CDC14 (phosphoprotein phosphatase): acts upstream of or within, IMP PMID:16507592
- CDC42 (Rho family GTPase): acts upstream of or within, IMP PMID:12366849
- CRL1 (Rho family GTPase): acts upstream of or within, IMP PMID:17351079
- CSU57: acts upstream of or within, IEA
- DYN1 (dynein heavy chain): acts upstream of or within, IMP PMID:15590831
- ENG1 (endo-1,3(4)-beta-glucanase): acts upstream of or within, IMP PMID:16328626
- HYM1 (Hym1p): acts upstream of or within, IMP PMID:18843050
- KIC1 (putative serine/threonine protein kinase): acts upstream of or within, IMP PMID:18843050
- KRE6 (beta-glucan synthesis-associated protein): acts upstream of or within, IMP PMID:9079924
- MOB2 (Mob2p): acts upstream of or within, IMP PMID:21593210; IMP PMID:18843050
- RCY1 (Rcy1p): acts upstream of or within, IEA
- SOG2 (Sog2p): acts upstream of or within, IMP PMID:18843050
- SOH1 (Soh1p): acts upstream of or within, IMP PMID:22496666
- SUN41 (putative glucosidase): acts upstream of or within, IMP PMID:18001349

Identifier: GO:0000920
Synonyms: cell separation following cytokinesis
Parent terms: is a cellular process; part of cell division
Child terms with annotated genes: primary cell septum disassembly (1)
